Organism: Homo sapiens
Source: Enrichr library BioPlex 2017
Set type: proteins that physically interact with the named protein or belong to its complex
Resource: http://bioplex.hms.harvard.edu/

Genes (28):
GTF2B NPB PMPCB RCAN2 RHOBTB1 B3GALNT1 RCAN1 STBD1 CCRL2 KIR2DS2 WDR6 DDX17 PRKAR2B FRMD1 GKN1 TNFRSF19 UCP2 RIPK3 FOXN4 UBL7 TRAPPC12 PLEKHG6 ZBBX VASH1 CAMK1D
MAB21L1 ACTR8 TSFM

Set: AMY1C
